Organism: Rattus norvegicus
Source: Rat Genome Database disease ontology annotations
Evidence codes: ISO sequence orthology

Genes annotated directly (1):
- Nup107 (nucleoporin 107): ISO from OMIM; ISO from ClinVar PMID:25558065

Disease: Galloway-Mowat syndrome 7
A Galloway-Mowat syndrome that has material basis in homozygous or compound heterozygous mutation in the NUP107 gene on chromosome 12q15.
Identifier: DOID:0061290
Synonyms: GAMOS7
Parent terms: is a autosomal recessive disease; is a Galloway-Mowat syndrome
